Organism: Homo sapiens
Source: ChIP-Atlas target genes
Method: ChIP-seq peaks within 1 kb of the transcription start site, averaged over public experiments; at most 1,000 genes are listed

Genes ranked by mean peak score (75):
NPAS4, XKR7, MTRNR2L2, MTRNR2L8, IQSEC3, HTR5A, CELSR3, GLRA1, L1CAM, RAB37, EPHA10, BARHL1, RANBP3, CHGB, SNAP25, CPLX2, MAPK8IP2, UNC80, SST, IKZF3, HPCA, SLC25A21, SLC7A6OS, PRMT7, LOC389831,
TAL1, SLC45A4, POLR2J3, CDIP1, GCFC2, UQCC2, RANBP2, COG7, CCNC, EBAG9, DDX41, WDR36, NPPB, H4C12, CCDC92B, OGDHL, FAAP20, GTF2H2C_2, GTF2H2C, TRIM36, PGRMC2, HEMK2, TBC1D19, LEMD3, GEMIN2,
TUBGCP3, ZNF180, CDC16, BAMBI, ZNFX1, STX16, PNPT1, GINS1, ZNF827, MNAT1, UMAD1, ENOSF1, ZNF391, THOC3, KDM3A, GINS3, EYA1, ZNF426, SEC62, COA7, TRDMT1, LCLAT1, DYNC2I2, COMMD1, CCT4

Factor: SCMH1 (Scm polycomb group protein homolog 1)
